SP in superolateral temporal cortex
Homo sapiens, Harmonizome dataset Allen Brain Atlas Prenatal Human Brain Tissue Gene Expression Profiles

Set type: tissue
Association: gene-tissue associations by differential expression of gene across tissues
Measurement: gene expression by microarray

High expression (353):
PLEKHH2, RPTOR, ETV6, CDH3, MYH1, TTLL2, TMEM171, ARMH4, RPL13AP17, TRPM3, OSBPL6, STARD5, NLGN1, NFYA, SPOP, OSBPL10, SORCS1, NMT2, DKK1, KRABD3, USP6NL, GRIK3, ARL17A, PAPPA2, FBXW7,
FANCE, WNT7B, NUAK1, TMEM178A, FRK, LRCH1, ADTRP, ZDHHC22, DNM3, BACE2, KAT6B, NPTX1, SACK1B, SGMS1, MYO1E, ZNF587, MEIOC, ARFGAP1, DPP4, CIRSR, TLE4, PIEZO2, KHDRBS3, SPSB1, GRM3,
CFHR5, LOC100129291, HAS3, TP53I11, FAM181B, SYT6, TNIK, KCTD12, MRPL40, RAP2A, NPR3, LMO3, PXYLP1, PDZD2, SVOPL, EPB41L4A, BCAR3, FKBP5, SRPK1, FGF18, BICD1, CTNND2, TM6SF1, ZIM2, PCDHB6,
CIDEA, B3GALT2, ATRN, BAIAP2, FBXL17, CRY2, CDC42BPA, PLCL2, NXPH3, CYP26A1, ASTL, GABRG3, PLK2, FAM106A, H2AJ, CPVL, PPP1R1B, ITSN1, CD1D, PHACTR3, MLIP, ATP2B2, TSKU, PLA2G7, SIK1,
TBR1, DCAF8, GRM6, MBLAC1, TESPA1, GSTA1, IGFBP3, MGC12916, ARG1, NCEH1, COX7A1, HCRTR2, KIAA1217, MICAL2, LRRTM4, CACNG3, CCDC43, RP1L1, DSCAML1, IARS1, GPRIN3, SCAPER, MRPS6, SLC66A3, OCA2,
CLDN23, SH2D4A, POU6F2, ABRACL, HIVEP1, BCL2, ZNF300P1, ATXN10, AGAP1, REV1, THUMPD1, TMPRSS13, FREM1, PARM1, MGLL, HP1BP3, MARCHF3, FAM171B, DOCK9, HS3ST4, GRK3, ST6GAL1, OR2M7, KAZN, ADRA2A,
GSTA3, DENND5B, DLC1, DAP, GSTA5, ATP6V1B2, FANCL, ART3, OTUD3, LMO7, IL5, RBPJ, NOTUM, LINC01140, ZNF780A, DCSTAMP, GATAD2B, PLAUR, CCR7, STARD13, KLHL32, B3GAT1, LOC283861, MAP3K8, HTR2B,
PIK3CB, ATP2C2, DRC2, IDO2, KCNA1, SOX5, LDAF1, NIN, AREG, AXIN2, ZNF385B, EPB41L4A-AS1, PATL2, PGC, RAB23, MYH13, RGS7, MYO15A, CHML, FAP, LRIF1, CARMIL1, NCAPG, PAPOLG, CFAP100,
CDH6, MITF, PRKCE, CHTF8, KCNB2, LOC399900, ITPK1, PLPPR4, MFHAS1, FAM81A, VSTM2L, PIWIL4, SLC18A1, ZCRB1, PLPPR1, PRICKLE1, XPR1, COQ8A, MAML2, TEX2, BTBD1, TEX11, AFDN, MKX, GSTA2,
YWHAH-AS1, NAA35, RBFOX1, COL13A1, VRK2, RFLNA, NAA30, NGEF, NRSN1, PNMT, CABP1, TMEM167B, GPR37, STAMBPL1, SERINC5, PCSK5, CPLX3, TTLL7, ATRNL1, KCNJ4, CUZD1, SIRT4, PRICKLE2, MARK1, ATXN3L,
KCNK1, CSGALNACT1, AGAP9, ARHGAP44, GRIA3, MYH2, ZNF662, CELF5, AMER2, PRKAB2, DPP10, TRIM49B, KLHL1, FCMR, CCSAP, USP2, APPL1, PRR23A, BCL11A, WDPCP, SAFB, DSCAM, LRRC4, CIPC, JADE1,
SLC22A16, ZNF461, SAPCD2, SMCO4, DMRT2, SLC7A1, LIPC, EIF4A2, NR4A2, PHF21A, SLITRK1, RBPJP6, KRT39, ALKAL1, AFTPH, PLEKHA5, POMK, CAMK4, VN1R1, ARSK, OR52N2, RYR3, RPL36AL, PRKCB, ST18,
MTMR1, LRRC37B, CCDC102B, TSHZ3, DRD1, SAMD8, MCTP1, PCDH11Y, RTF1, PCSK9, SLIT1, URGCP, SUGT1P3, KBTBD11, TRMT9B, LPL, ZNF518B, HS3ST5, RRN3P3, GARNL3, SLC38A1, EFCAB5, TSPAN1, LGALSL, ZNF331,
NGFR, NCAM1-AS1, JCAD, LZTS1, MAP4K3, TAF4, CRYM, SOWAHB, ADCY2, PDPK1, SLC26A4, PRKAR2B, MAP3K21, STT3B, MAN2A2, SEL1L3, PKP4, KRI1, KCNF1, LOC283588, SYCP2L, OSTN, SEMA3E, ANKRD33B, CDH1,
SEL1L, HSPB9, ABI3BP

Low expression (160):
KMT2D, APBB2, EDEM2, GSTZ1, SCLY, VEGFB, NFKBIB, EEF2KMT, CKAP2, SPMIP4, CLDN11, AEN, RPN1, RIGI, SLC25A52, DARS1, NTF3, TMEM165, SPART-AS1, TPD52L2, LDB3, SLC12A2, SEPHS1P4, SRSF6, MKS1,
PRDX5, IVD, LOC646890, DNASE1L1, RBMS2, FZD1, FAM86JP, SLC35D1, SNX24, EFHD1, GPX3, AIDA, CYSTM1, COQ5, SLC4A2, UAP1L1, CRIM1, URAD, NUDT22, ICMT, FOLH1, ARSA, PIAS3, HDDC2, BORA,
HIF1AN, LILRP2, APOBEC3D, MOCOS, HYDIN, CBR3, SMIM15, IRF1, UBE2F, CR2, COX11, LHFPL1, STN1, LINC02913, RELB, TMEM47, LDLRAD3, HMCES, FERD3L, LOC100131582, LOC388955, CDC14A, ITGA4, LOC124685, TXNDC17,
ZBTB8OSP1, ALKBH6, KCTD16, EIF2D, SLC5A6, RPS6KA4, RPA4, SNX22, NEURL3, OSTCP1, STK39, C7, NRP1, EXOC3-AS1, IQCN, DPH3, HAP1, GINS1, CSNK1G3, ROM1, YES1, RAVER2, ALG1, ARMH3, GXYLT2,
NANOGP1, C21orf58, FIS1, FBXO43, RETN, KIF18B, METTL21A, MSX2, IPPK, CFAP69, CAST, SULT1A3, LOC100128164, PGK1, ARSD, HDC, DYRK4, EFR3B, AIFM2, TUSC2, GALNT7, TARS1, PDLIM7, MIR1915HG, TRIM5,
CFL2, FADS6, SPRYD4, SORD, CYP1B1, CACUL1, IRGC, MYL6, PRMT6, STK26, AP5M1, SBSPON, INVS, SLC5A11, DNAJC21, LOC494141, EVPL, ELP6, MAGI3, IRX2-DT, SUSD2, SOCS1, WBP1, ALDH16A1, SND1,
LPP, TNFRSF12A, TSPAN15, PRSS50, ANO5, HHAT, SMYD2, KRABD5, HR, SGCD
